Organism: Homo sapiens
Source: Harmonizome dataset HMDB Metabolites of Enzymes
Set type: metabolite
Association: protein-metabolite associations by manual literature curation
Measurement: association by literature curation

Genes (21):
- ABCB1 (ATP binding cassette subfamily B member 1)
- ADRA1A (adrenoceptor alpha 1A)
- ADRA1B (adrenoceptor alpha 1B)
- ADRA1D (adrenoceptor alpha 1D)
- ADRA2A (adrenoceptor alpha 2A)
- ADRA2B (adrenoceptor alpha 2B)
- ADRA2C (adrenoceptor alpha 2C)
- CYP1A2 (cytochrome P450 family 1 subfamily A member 2)
- CYP3A4 (cytochrome P450 family 3 subfamily A member 4)
- DRD1 (dopamine receptor D1)
- DRD2 (dopamine receptor D2)
- DRD3 (dopamine receptor D3)
- DRD4 (dopamine receptor D4)
- DRD5 (dopamine receptor D5)
- HTR1A (5-hydroxytryptamine receptor 1A)
- HTR1B (5-hydroxytryptamine receptor 1B)
- HTR1D (5-hydroxytryptamine receptor 1D)
- HTR2A (5-hydroxytryptamine receptor 2A)
- HTR2B (5-hydroxytryptamine receptor 2B)
- HTR2C (5-hydroxytryptamine receptor 2C)
- HTR7 (5-hydroxytryptamine receptor 7)

Gene set: Bromocriptine
An indole alkaloid that has formula C32H40BrN5O5. (Chemical Entities of Biological Interest Ontology, CHEBI_3181)
Link: http://www.hmdb.ca/metabolites/HMDB15331
